Organism: Homo sapiens
Source: Harmonizome dataset GO Biological Process Annotations 2023
Set type: biological process
Association: gene-biological process associations from curated gene annotations
Measurement: association by literature curation

Genes (17):
- HRAS (HRas proto-oncogene, GTPase)
- ATM (ATM serine/threonine kinase)
- TMEM109 (transmembrane protein 109)
- RPL26 (ribosomal protein L26)
- TP53 (tumor protein p53)
- XRCC6 (X-ray repair cross complementing 6)
- HSF1 (heat shock transcription factor 1)
- TLK2 (tousled like kinase 2)
- XRCC5 (X-ray repair cross complementing 5)
- WRN (WRN RecQ like helicase)
- YAP1 (Yes1 associated transcriptional regulator)
- CRYAB (crystallin alpha B)
- ATR (ATR checkpoint kinase)
- KDM1A (lysine demethylase 1A)
- MDM2 (MDM2 proto-oncogene)
- MAP3K20 (mitogen-activated protein kinase kinase kinase 20)
- TSPYL5 (TSPY like 5)

Gene set: cellular response to gamma radiation
Any process that results in a change in state or activity of a cell (in terms of movement, secretion, enzyme production, gene expression, etc.) as a result of a gamma radiation stimulus. Gamma radiation is a form of electromagnetic radiation (EMR) or light emission of a specific frequency produced from sub-atomic particle interaction, such as electron-positron annihilation and radioactive decay. Gamma rays are generally characterized as EMR having the highest frequency and energy, and also the shortest wavelength, within the electromagnetic radiation spectrum. (Gene Ontology, GO_0071480)
Link: http://amigo.geneontology.org/amigo/term/GO_0071480
